cellular component organization
Mus musculus, miEAA, miRPathDB GO Biological process mature

microRNAs (9):
mmu-miR-186-5p, mmu-miR-369-5p, mmu-miR-7085-3p, mmu-miR-378b, mmu-miR-3058-5p, mmu-miR-1932, mmu-miR-100-3p, mmu-miR-450a-5p, mmu-miR-1a-3p
